rna viral genome
Homo sapiens, Harmonizome dataset COMPARTMENTS Text-mining Protein Localization Evidence Scores

A viral genome composed of ribonucleic acid. This results in genome replication and expression of genetic information being inextricably linked. (Gene Ontology, GO_0019022)

Set type: cellular component
Association: protein-cellular component associations from automated text-mining of biomedical literature
Measurement: association by text-mining

Genes (14):
- RIGI (RNA sensor RIG-I)
- DDN (dendrin)
- SIX3 (SIX homeobox 3)
- CWC15 (CWC15 spliceosome associated protein)
- SSB (small RNA binding exonuclease protection factor La)
- SH2D3C (SH2 domain containing 3C)
- REV3L (REV3 like, DNA directed polymerase zeta catalytic subunit)
- RAF1 (Raf-1 proto-oncogene, serine/threonine kinase)
- RNASEL (ribonuclease L)
- PPP1CA (protein phosphatase 1 catalytic subunit alpha)
- RNASEH2A (ribonuclease H2 subunit A)
- DDX19B (DEAD-box helicase 19B)
- PLAU (plasminogen activator, urokinase)
- KRAS (KRas proto-oncogene, GTPase)
